# ataxia-telangiectasia-like disorder 2

Organism: Saccharomyces cerevisiae S288C
Source: Alliance of Genome Resources disease annotations
Evidence codes: IEA electronic annotation

An autosomal recessive cerebellar ataxia that is characterized by developmental delay, ataxia, and sensorineural hearing loss and that has material basis in homozygous mutation in the PCNA gene on chromosome 20p12.

Associated genes (1):
- POL30 (proliferating cell nuclear antigen): implicated via orthology, IEA based on PCNA (Hsa)

Identifier: DOID:0081385
Synonyms: ATLD2; PCNA-related condition; PCNA-related progressive neurodegenerative photosensitivity syndrome
Parent terms: is a Ataxia Telangiectasia Like Disorder
